Organism: Homo sapiens
Source: ChEA3 tissue library, innate immunity
Content: genes co-expressed with the factor in samples of this tissue

Co-expressed genes (300):
ZNF33B, SYNE2, CTD-2207O23.12, ZSCAN12, ARID2, ADAMTS6, KB-1027C11.4, PGBD1, ELK4, GLRA1, CFAP100, BCO1, IGKJ5, MDH1B, RP11-93I21.2, RP11-648O15.1, ARL9, ZBTB24, CACNA1I, AC233755.2, PSMD10P1, FAM218A, ZDHHC23, RP11-737O24.3, FBXO5,
ADH1C, CTD-2192J16.17, RP13-1056D16.2, RP11-201O14.1, FAM27D1, PABPC1P12, CTD-2611O12.6, PABPC1P8, PABPC1P13, CEACAMP3, PABPC1P6, CTC-352P4.1, UBTFL5, CTD-2350C19.5, AC093166.2, RP11-241F15.1, AL355480.1, RP11-1217F2.22, PABPC1P9, RP11-10F11.3, OR4C9P, AC002310.10, OR1E1, IGHV3-20, RP11-156G14.6,
CTD-3018O17.5, XXBAC-B33L19.15, RPL23AP75, RP11-395P16.1, RP11-674I16.2, DSG1, CRYBA1, ZMYM1, PCNAP3, C12orf42, RP11-314N13.10, EEF1DP1, UBTFL1, MTND5P9, RP11-371E8.4, NRAP, MTND5P19, RP11-822E23.6, GLYATL1P2, PLIN1, IGKV3-11, HSD11B1L, ACSM1, RP11-161H23.8, LARGE1,
FDPSP8, CFL1P5, ENPP7P8, PSMC1P5, RBM11, HSPE1P27, LRRC37A11P, RP11-15B24.5, TLL2, PACRGL, CCDC32, COA1, GLRA3, SLC38A1, OR7A17, NRIP2, ZNF566, LLNLR-285B5.1, EGFEM1P, ACSM3, RMDN1, ZNF862, AP4M1, RPS3AP44, SETP10,
TRIM61, IGKJ3, RPL39P36, RP11-159F24.2, CTD-2616J11.11, RNPS1P1, DMRT1, ABCB1, RP1, ZNF470, PABPC1L2A, NCOA6, AC009961.5, SMCHD1, IGKV3D-11, RPSAP76, PLA2G4D, IGKJ1, RP11-61D1.3, PRKD1, RGN, TTC21A, TBC1D29P, SSBP2, DDX6P2,
WNT7B, ZNF136, NBAS, DUX4L45, GALNT15, ICA1L, GLYATL1, AC011330.5, ZNF599, ZNF549, SUGP1, OAZ3, IGKJ4, STX16-NPEPL1, CLDND2, RP1-283E3.4, RP11-495P10.10, IGHEP2, BBIP1, STIM1, MARK2P4, TENT5C, IGHV3-43, SCTR, ARHGAP42P5,
DIPK2B, BUD13, ZBTB37, LGI1, TBC1D26, C9orf78, LYRM2, NHLRC2, RPL9P3, GPX7, FAM169A, PPT2, MAPDA, CNGA1, RTKN2, CTA-313A17.2, SCLT1, TFAP2E, ACTL11P, CCDC38, AL132640.1, FAM27E3, IARS2P1, NUDT21, S1PR1,
ABCC13, CRYZL1, AC004381.8, NPAP1P2, APPBP2, DUX4L31, SGO1, RBBP4, C4BPA, TTPAL, ALG1L1P, CEP104, ZNF275, CRIPTO, ST3GAL3, ELP1, RP11-452D2.2, RPS2P45, SLC52A3, LIPE, RFC1, GRAPL, SMIM10, ZNF408, LAMA1,
HUNK, DNAH10OS, RP11-694O4.1, MPPED2, RP11-16E23.4, DNAH14, ZNF778, ZMAT1, ESRRG, OFCC1, GS1-124K5.2, GALNTL5, IGHJ4, RP11-278C7.1, TM9SF1, RP11-163E9.1, ZFX, GEMIN8, FXYD3, SCUBE2, POPDC1, CD160, HCG27, ZNF678, ANGPT2,
B3GALT5, CNKSR2, SIAH3, RIPPLY3, CLNS1A, VSNL1, ZNF626, IGHM, HNF4A, RHOJ, LDHAL6A, BRWD1, MRPL42, NXPE3, RHBDD1, NAA35, SLC34A2, ELF3, TUNAR, CATSPER2P1, AC016712.1, SUCLG2P4, SHQ1, HID1, FILIP1,
DDX50P1, MTND5P35, CALN1, CHMP1B2P, AMER3, TMEM268, SENP7, RPP40, BARD1, CDH12, ATP8A2, CEP126, ANKRD18B, FOXI3, RP11-646I6.3, ERCC5, CEACAM5, KIF27, NEK10, CLDN12, FRMD1, TRMT11, CFAP300, NOL9, TSHZ2,
WBP2NL, RP11-333E13.4, EFCAB10, SVOP, RBM15, PANK1, ZNF419, PXMP2, UBA5, ZNF738, HMGB1P3, TLCD5, CACNA1G, SLC71A3P, ZNF154, PLEKHG7, NTRK1, BRD9, NIM1K, AMD1P4, SLC35E2A, DDX59, ARL5C, FAM86C1P, AGGF1P8

Transcription factor: TGIF2 (TGFB induced factor homeobox 2)
